# PMC8789201-JEM 20211295 DataS1.xlsx-ZAP70 CD4-prey ZAP70

Organism: Homo sapiens
Source: Enrichr library Rummagene kinases
Set type: gene sets mined from supplementary tables of open-access papers
Resource: https://rummagene.com/

Genes (14):
- CD247 (CD247 molecule)
- CD3D (CD3 delta subunit of T-cell receptor complex)
- CD3G (CD3 gamma subunit of T-cell receptor complex)
- CD5 (CD5 molecule)
- CD74 (CD74 molecule)
- HLA-DQB1 (major histocompatibility complex, class II, DQ beta 1)
- HLA-DQB2 (major histocompatibility complex, class II, DQ beta 2)
- HLA-DRA (major histocompatibility complex, class II, DR alpha)
- LDHB (lactate dehydrogenase B)
- LMNA (lamin A/C)
- PRRC2A (proline rich coiled-coil 2A)
- SNAP23 (synaptosome associated protein 23)
- UBASH3A (ubiquitin associated and SH3 domain containing A)
- ZAP70 (zeta chain of T cell receptor associated protein kinase 70)

Study: PMC8789201
